Bacteriuria
Homo sapiens, Enrichr library Jensen DISEASES

Set type: genes associated with a disease
Resource: http://diseases.jensenlab.org/

Genes (12):
IL6 TLR4 CD79A SH3BP5 CXCL8 CXCR1 NHS ADAM8 CRP PCDH8 PAPOLG BCKDHA
